Gene set: CDC27
Species: Homo sapiens
Database: Harmonizome dataset Pathway Commons Protein-Protein Interactions
Description: cell division cycle 27. The protein encoded by this gene shares strong similarity with Saccharomyces cerevisiae protein Cdc27, and the gene product of Schizosaccharomyces pombe nuc 2. This protein is a component of the anaphase-promoting complex (APC), which is composed of eight protein subunits and is highly conserved in eukaryotic cells. This complex catalyzes the formation of cyclin B-ubiquitin conjugate, which is responsible for the ubiquitin-mediated proteolysis of B-type cyclins. The protein encoded by this gene and three other members of the APC complex contain tetratricopeptide (TPR) repeats, which are important for protein-protein interactions. This protein was shown to interact with mitotic checkpoint proteins including Mad2, p55CDC and BUBR1, and it may thus be involved in controlling the timing of mitosis. Alternative splicing of this gene results in multiple transcript variants. Related pseudogenes have been identified on chromosomes 2, 22 and Y. [provided by RefSeq, May 2014] (NCBI Entrez Gene Database, 996)
Link: http://www.ncbi.nlm.nih.gov/gene/996
Set type: interacting protein
Association: protein-protein associations from low-throughput or high-throughput protein-protein interaction data
Measurement: association by data aggregation

Genes (910):
AAR2, ABCF1, ABCF3, ABL1, ACACA, ACIN1, ACTB, ACTL6A, ACTR1A, ACTR2, ACTR3, ADNP, AFG2A, AFG2B, AHNAK, AHSG, AKAP8, AMOT, ANAPC1, ANAPC10, ANAPC11, ANAPC13, ANAPC15, ANAPC16, ANAPC2,
ANAPC4, ANAPC5, ANAPC7, ANLN, ANXA11, ANXA4, ANXA7, ANXA8, ANXA8L1, AP1B1, AP3B1, APBB1IP, APC2, API5, AQR, ARAP1, ARCN1, ARF4, ARF5, ARFGEF2, ARFIP1, ARGLU1, ARHGEF1, ARHGEF2, ARID1A,
ASAH1, ATAD3B, ATM, ATR, ATRX, AURKA, AURKB, BABAM1, BAZ1A, BCAS2, BCL7C, BCLAF1, BID, BIRC6, BLM, BRCC3, BRD2, BRD4, BRD7, BRD8, BRIX1, BSG, BTAF1, BUB1, BUB1B,
BUB3, BZW1, BZW2, C1orf52, CA2, CAND1, CAPG, CAPZA1, CAPZA2, CARD10, CASP3, CCNA2, CCNB1, CCNB2, CCND1, CCNO, CCNT1, CCT2, CCT3, CCT4, CCT5, CCT6A, CCT7, CCT8, CDC16,
CDC20, CDC23, CDC25C, CDC26, CDC5L, CDC73, CDCA5, CDH1, CDK1, CDK12, CDK17, CDK3, CDK5, CDK9, CDKN1A, CDKN1B, CDKN1C, CDKN2AIP, CHD1L, CHD3, CHD4, CHD7, CHD8, CHEK1, CHERP,
CKAP5, CKS1B, CKS2, CLASP1, CLINT1, CLP1, CNOT1, CNOT10, CNOT12, CNOT3, COPA, COPB1, COPB2, COPG1, COPG2, COPS3, COPS5, COPS6, CORO1C, CPNE3, CPS1, CPSF1, CPSF2, CPSF3, CPSF4,
CPSF7, CREBBP, CS, CSE1L, CSK, CSNK2A1, CSTF3, CTNNA1, CTNNB1, CTNND1, CTTN, CUEDC2, CUL1, CWC15, DCPS, DCTN1, DCTN2, DDB1, DDX1, DDX17, DDX19A, DDX19B, DDX21, DDX23, DDX39A,
DDX39B, DDX3X, DDX41, DDX42, DDX46, DDX47, DDX5, DDX6, DEPDC7, DHX15, DHX8, DHX9, DIAPH1, DIAPH3, DIDO1, DMAP1, DNAJA1, DNAJC13, DNM1L, DNM2, DOCK1, DOCK2, DOCK5, DOCK8, DPF2,
DRG1, DSN1, DSP, DTYMK, DYNC1H1, DYNC1LI1, DYNC1LI2, EBNA1BP2, ECT2, EDC4, EEF1A1, EEFSEC, EFTUD2, EHD1, EHD4, EHMT1, EIF2B4, EIF2D, EIF2S1, EIF2S2, EIF2S3, EIF3B, EIF3E, EIF3G, EIF3H,
EIF3I, EIF3L, EIF4A1, EIF4A2, EIF4A3, EIF4B, EIF4G2, EIF5B, ELAVL1, ELF2, ELP1, EMILIN1, ENAH, EPB41L3, EPPK1, EPS8L2, ERAL1, ERCC1, ERCC6L, ESPL1, ETF1, ETV6, EWSR1, EXOC1, EXOC2,
EXOC3, EXOC4, EXOC5, EXOC7, EXOSC10, EXOSC6, EZR, FAF1, FAM199X, FANCD2, FANCI, FARSA, FASN, FBXO45, FBXO5, FEN1, FERMT1, FHOD1, FIP1L1, FOLR1, FOXM1, FUBP1, FUS, FYN, FYTTD1,
FZR1, G3BP2, GAPDH, GATAD2A, GATAD2B, GCN1, GDI2, GEMIN4, GEMIN6, GIGYF2, GKN1, GMNN, GMPS, GNA14, GNAI2, GNAS, GNB1, GNB2, GNB3, GNB4, GOLGB1, GPS2, GRB2, GSDME, GSPT1,
GTF2I, GTF3C1, GTF3C2, GTF3C3, GTF3C4, GTF3C5, GTPBP1, GTPBP4, GTSE1, GULP1, HAUS7, HBS1L, HDAC1, HDAC2, HDLBP, HECW2, HELLS, HIC2, HIP1R, HIRA, HLTF, HNRNPA0, HNRNPA1, HNRNPA1L2, HNRNPA2B1,
HNRNPA3, HNRNPAB, HNRNPC, HNRNPD, HNRNPF, HNRNPH1, HNRNPK, HNRNPM, HNRNPR, HNRNPU, HOMER1, HOMER3, HOXC10, HSF2, HSP90AA1, HSP90AB1, HSP90B1, HSPA12A, HSPA5, HSPA6, HSPA8, HSPA9, HSPB1, HSPD1, HTATSF1,
HUWE1, IDE, IK, ILF2, ILF3, ILK, INSR, INTS1, INTS12, INTS13, INTS3, INTS6, INTS8, IPO5, IPO7, IPO9, IQGAP1, ITPK1, IVNS1ABP, KANSL1, KCTD6, KDM1A, KEAP1, KHDRBS1, KIAA0930,
KIF11, KIF20A, KIF21A, KIF24, KIF27, KIF2C, KIF4A, KIFBP, KMT2D, KNL1, KNSTRN, KPNA1, KPNA2, KPNB1, KTI12, LAS1L, LDLRAP1, LENG9, LIMS1, LMNA, LMO7, LRRC1, LRRC40, LRRC47, LRWD1,
LUC7L2, MACF1, MAD1L1, MAD2L1, MAD2L1BP, MAD2L2, MAGED2, MAGEE2, MAP2K2, MAP2K3, MAP2K4, MAP2K7, MAP7, MARK2, MATR3, MBD3, MCPH1, MDC1, MDN1, MED12, MED12L, MED16, MED4, MELK, METTL13,
MIB1, MIS12, MISP, MLH1, MLKL, MORF4L1, MORF4L2, MPHOSPH9, MPP2, MRE11, MSH2, MSH6, MTA2, MTA3, MTREX, MVP, MYBBP1A, MYCBP2, MYH9, MYO15B, MYO6, NACC1, NAT10, NBN, NCAPD2,
NCAPG, NCAPH, NCK1, NCOR1, NCOR2, NDC80, NEK2, NELFB, NELFCD, NET1, NEXN, NF1, NFIC, NFKB2, NIBAN2, NINL, NIPBL, NOLC1, NONO, NOTCH1, NPM1, NR2C2, NR2F2, NR2F6, NRG1,
NSF, NSL1, NSUN2, NSUN5, NUCLEOLIN, NUDC, NUDT21, NUDT5, NUF2, NUP107, NUP153, NUP155, NUP37, NUP93, OLA1, ORC2, ORC3, OSBPL10, OSBPL9, OTUD1, OXSR1, PABPC1, PABPN1, PAGR1, PAK1,
PAK4, PALM2AKAP2, PARP1, PARP4, PARVA, PARVB, PAXIP1, PBRM1, PCBP1, PCBP2, PCF11, PCNT, PDCD6IP, PDLIM7, PELO, PELP1, PFKM, PFKP, PGAM5, PGK1, PHF8, PHGDH, PICALM, PIK3R1, PIK3R4,
PIN1, PKM, PKMYT1, PKN2, PKP3, PLEC, PLK1, PLRG1, PMF1, PNN, POGZ, POLD1, POLE, POLR1A, POLR1B, POLR1C, POLR2A, POLR2E, POLR3D, POLR3E, PPFIA1, PPIA, PPL, PPM1D, PPP1CA,
PPP1R12A, PPP2R1A, PPP2R1B, PPP5C, PRCC, PRKAA2, PRKAG1, PRKDC, PRP4K, PRPF19, PRPF3, PRPF40A, PRPF6, PRPF8, PSMA1, PSMA2, PSMA3, PSMA4, PSMA5, PSMA6, PSMA7, PSMA8, PSMB1, PSMB10, PSMB2,
PSMB3, PSMB4, PSMB5, PSMB6, PSMB7, PSMB8, PSMB9, PSMC1, PSMC2, PSMC3, PSMC4, PSMC5, PSMC6, PSMD1, PSMD10, PSMD11, PSMD12, PSMD13, PSMD14, PSMD2, PSMD3, PSMD4, PSMD5, PSMD6, PSMD7,
PSMD8, PSMD9, PSME1, PSME2, PSME3, PSME4, PSMF1, PSTPIP2, PTBP1, PTBP2, PTBP3, PTEN, PTTG1, PUF60, PUM1, PUM2, PURA, PWP1, RACGAP1, RAD18, RAD21, RAD50, RAE1, RALY, RANBP2,
RANGAP1, RAVER1, RB1, RBBP4, RBBP5, RBBP7, RBM10, RBM14, RBM15, RBM17, RBM39, RBM4, RBM45, RBM7, RBMX, RCN1, RCOR1, REV1, RFC2, RFC3, RFC4, RFC5, RFX1, RFX5, RIF1,
RING1, RIOK1, RNF130, RNF17, RNF2, RNF32-DT, ROCK2, RPL12, RPL13, RPL19, RPL22, RPL23A, RPL24, RPL3, RPL31, RPL36, RPL4, RPL7A, RPL8, RPLP0, RPS13, RPS14, RPS18, RPS19, RPS25,
RPS27A, RPS3, RPS6KA4, RPS6KB2, RTCB, RUVBL1, RUVBL2, RXRB, SART1, SCAF8, SCRIB, SCYL2, SEC23A, SEC23B, SEC24C, SEC31B, SEC61A1, SEH1L, SENP3, SEPTIN7, SEPTIN9, SERPINB5, SETX, SF3A1, SF3A2,
SF3A3, SF3B1, SF3B2, SF3B3, SF3B4, SFI1, SFPQ, SH3KBP1, SHC1, SHOC2, SHROOM3, SIN3A, SIPA1L1, SIRT2, SKIL, SKP1, SKP2, SMAD2, SMAD3, SMARCA2, SMARCA5, SMARCAD1, SMARCB1, SMARCC1, SMARCC2,
SMARCD1, SMARCE1, SMC1A, SMC2, SMC3, SMC4, SMCHD1, SMN2, SNAPC4, SND1, SNRNP200, SNRNP40, SNRNP70, SNRPA, SNRPA1, SNRPB2, SNRPD1, SNRPD3, SNRPE, SNUPN, SNW1, SNX12, SNX2, SPATC1, SPC24,
SPC25, SPECC1, SPEN, SPRR2A, SPRR2B, SPRR2E, SPRYD3, SPTAN1, SPTBN1, SPTBN2, SQSTM1, SREK1, SRP19, SRP54, SRP68, SRP72, SRRM1, SRRM2, SRSF1, SRSF11, SRSF2, SRSF3, SRSF4, SRSF5, SRSF6,
SRSF7, SSBP1, SSUH2, SSX2IP, STAB1, STAG1, STAG2, STAT3, STK24, SUGT1, SUMO1, SUPT16H, SUPV3L1, SVIL, SYMPK, SYNCRIP, TAF12, TAF15, TAF5L, TAF9, TANC2, TAOK1, TARDBP, TBL1XR1, TCEAL1,
TCEAL2, TCEAL4, TCP1, THAP1, THOC1, THOC2, THRAP3, TIAL1, TJP1, TLN1, TLN2, TMOD3, TMPO, TNFAIP2, TNPO1, TOR1AIP1, TOX4, TP53, TP53BP1, TPR, TPX2, TRAP1, TRIM21, TRIM28, TRIM29,
TRIM33, TRIP12, TRIP13, TRMT1L, TRRAP, TRUB1, TSG101, TTK, TUBA1C, TUBA3C, TUBA3E, TUBA4A, TUBB, TUBB1, TUBB3, TUBB4B, TUBG1, TUBGCP2, TUBGCP3, TUBGCP4, TUFM, TWF1, TYMP, U2AF1, U2AF2,
U2SURP, UBA5, UBC, UBE2C, UBE2D1, UBE2M, UBE2N, UBE2Q1, UBE2S, UBE4B, UBL4A, UBN1, UBR5, UCHL5, UMPS, UNC45A, UPF1, UPF2, USO1, USP10, USP11, USP24, USP37, USP39, USP4,
USP48, USP7, VASP, VCP, VIM, VPS33A, VPS33B, VPS36, VPS51, VRK1, WAPL, WDR18, WDR33, WDR5, WEE1, WIZ, WRNIP1, XIAP, XPNPEP3, XPO5, XPO6, XRCC6, XRN2, YBX3, YEATS4,
YLPM1, YTHDC2, YWHAE, YY1, ZBTB7C, ZC3HC1, ZNF24, ZNF326, ZNF638, ZWINT
